nucleus (part 3 of 3)
Rattus norvegicus, Gene Ontology annotations

A membrane-bounded organelle of eukaryotic cells in which chromosomes are housed and replicated. In most cells, the nucleus contains all of the cell's chromosomes except the organellar chromosomes, and is the site of RNA synthesis and processing. In some species, or in specialized cell types, RNA metabolism or DNA replication may be absent.

Identifier: GO:0005634
Synonyms: cell nucleus
Parent terms: is a intracellular membrane-bounded organelle
Child terms with annotated genes: nuclear envelope (496); nuclear microtubule (1); nuclear lumen (5071); nuclear inclusion body (13); germ cell nucleus (53); megasporocyte nucleus (1); pronucleus (30); nuclear protein-containing complex (2198)
Aspect: cellular component
Further genes annotated only to more specific terms: 3083
Evidence codes: EXP inferred from experiment; IBA biological aspect of ancestor; IC inferred by curator; IDA direct assay; IEA electronic annotation; IMP mutant phenotype; ISO sequence orthology; ISS sequence or structural similarity; NAS non-traceable author statement; TAS traceable author statement

Genes annotated directly: is active in, IBA | located in, IEA; ISO, continued:
Msh4, Msx3, Mtf1, Mus81, Mxd1, Mxi1, Mycbp, Mycn, Myef2, Myrf, N4bp1, Naa40, Nab2, Naif1, Nanog, Ncbp2, Ncbp3, Ncoa3, Ndn, Neil3, Neurog3, Nfia, Nfyc, Nkap, Nkx2-2,
Nkx6-2, Nmd3, Nol9, Nova2, Npas1, Npat, Nr1h2, Nr1i2, Nr2c1, Nr2e3, Nr2f1, Nr2f2, Nr2f6, Nrip1, Nrl, Nsd1, Nsd2, Nsd3, Nthl1, Nudt16l1, Nufip1, Nxf1, Nxn, Odam, Oip5,
Olig2, Onecut1, Ovol1, Pabpn1, Pank2, Pank3, Papola, Papolg, Pard6b, Parp14, Parp9, Patl2, Pawr, Pax3, Pax8, Paxbp1, Pcbp1, Pdcd5, Pds5a, Pdx1, Peg3, Perm1, Pgr, Phax, Phc1,
Phc2, Phf12, Phf14, Phf19, Phf23, Phf6, Phip, Phox2a, Pitx2, Piwil1, Pkmyt1, Pknox1, Pknox2, Pkp1, Pkp3, Pms1, Pnkp, Poldip2, Polh, Polk, Pou2af2, Ppm1a, Ppp1cc, Prcc, Prdm12,
Prdm14, Prdm15, Prdm2, Prdm4, Prdm6, Prdm8, Prkab1, Prkag1, Prkdc, Prmt2, Prmt5, Prr11, Psma8, Psmd10, Psme4, Ptma, Ptp4a3, Ptpn13, Pttg1, Pttg1ip, Pus10, Pwwp2a, Pycard, Rabl6, Rad17,
Rad52, Rag1, Rai1, Raly, Rara, Rarb, Rarg, Rassf1, Rassf5, Rbbp4, Rbbp4l1, Rbm10, Rbm15, Rbm38, Rbm46, Rbpjl, Rcan1, Rex2, Rex2l4, Rfx1, Rfx6, Rfx7, Rfxank, Rfxap, Rgcc,
Rgs22, Rgs3, Rhoxf13, Rif1, Rlim, Rnf169, Rnf20, Rnf40, Rorc, Rragd, Rsbn1, Runx1, Runx1t1, Runx3, S100a5, S100a6, S100pbp, Sack1g, Sall1, Sall4, Samd7, Samhd1, Samsn1, Sarnp, Sash3,
Satb2, Scai, Scrt1, Sergef, Sertad3, Set, Setdb1, Setdb2, Setsip, Sf3b3, Sfmbt2, Sim1, Sim2, Six1, Six5, Ski, Skil, Skor1, Skor2, Smarcb1, Smarcd3, Smc1b, Smg1, Smyd4, Snai1,
Sobp, Sohlh1, Sohlh2, Sox13, Sox18, Sox30, Sox4, Sox7, Sox8, Sp100, Sp110, Sp3, Sp7, Spata24, Spdef, Spen, Spi1, Spocd1, Spz1, Srf, Srpk1, Srpk3, Srsf6, Ssb, Ssbl1,
Ssx1, Ssx2, St18, Stard9, Stox1, Stra8, Sufu, Sumo2, Syap1, Tada2a, Tbr1, Tbrg1, Tbx15, Tbx2, Tbx20, Tbx22, Tbx6, Tbxt, Tcea3, Tcf15, Tcf20, Tcfl5, Tdrp, Tet1, Tet3,
Tex10, Tex19.2, Tfap2a, Tfap2c, Tfap4, Tfcp2l1, Tfdp1, Themis, Themis2, Thrb, Thyn1, Tiparp, Tle1, Tle4, Tle6, Tlx2, Tlx3, Tnks2, Top2b, Top3b, Tp53bp2, Tp53rka, Tp63, Trim24, Trim66,
Trip4, Trnp1, Tspyl2, Twist1, Txn1, U2surp, Uaca, Ube2z, Ubn1, Ubox5, Ubtf, Ung, Usf2, Usp39, Usp5, Vax1, Vax2, Vezf1, Vgll2, Vrk1, Vrk3, Vsx1, Vsx2, Wdr4, Wrn,
Wt1, Xpo1, Xrra1, Yaf2, Ybx3, Yeats2, Ylpm1, Zbed6, Zbtb18, Zbtb21, Zbtb4, Zbtb5, Zbtb7b, Zc3h3, Zcchc12, Zfc3h1, Zfhx2, Zfp110, Zfp263, Zfp296, Zfp319, Zfp322a, Zfp341, Zfp354a, Zfp366,
Zfp367, Zfp385b, Zfp395, Zfp445, Zfp451, Zfp467, Zfp488, Zfp496, Zfp518b, Zfp580, Zfp609, Zfp628, Zfp655, Zfp664, Zfp668, Zfp689, Zfp69, Zfp703, Zfp711, Zfp777, Zfp78, Zfp9, Zfp90, Zfpm1, Zfpm2,
Zglp1, Zgrf1, Zic5, Zkscan3, Zmynd8, Znf750, Zscan10

Genes annotated directly: is active in, IBA (328):
Actl7b, Actr10, Ago3, Aktip, Alkbh7, Ank3, Ankrd66, Anxa10, Anxa11, Anxa2, Anxa3, Anxa6, Anxa9, Aptx, Atmin, Aurkc, Birc6, Bora, Btg1b, Btg1c, Btg2, Btg3, Btg4, Calb2, Calml3,
Ccar1, Ccdc124, Ccdc59, Ccdc69, Ccdc82, Ccni, Ccnq, Cdk13, Cdk15, Cdk16, Cdk17, Cdk18, Cdkn3, Cenpp, Cetn2, Cetn4, Chm, Chtopl1, Cks1l, Cks2l1, Clip1, Clip2, Clip3, Clul1, Cnppd1,
Crabp1, Csnk1a1, Csnk1g1, Csnk1g2, Csnk1g3, Cul1, Dapk1, Dapk2, Ddx3, Ddx3y, Ddx46, Ddx49, Ddx51, Det1, Dhx30, Dmrtc1a, Dmrtc1c1, Dnajb3, Dnajb7, Dnase1, Dnase1l1, Dnase1l2, Eef1g, Eif2ak1, Eif2ak3,
Eif2ak4, Eif4h, ENSRNOG00000063954, ENSRNOG00000066543, ENSRNOG00000067430, ENSRNOG00000067941, ENSRNOG00000068258, ENSRNOG00000069417, Exog, Fabp12, Fabp2, Fabp3, Fabp6, Fabp7, Fabp9, Fam111al1, Fam53c, Fgf11, Fign, Fxr2, Gamt, Gemin5, Giot1, Glrx3, Gpatch1,
Gpatch2, Gpatch8, Gprasp1, Gsk3a, Hace1, Henmt1, Hint1l2, Hnrnpm, Hsbp1l1, Hspa13, Hspa14, Hspa1l, Hspa2, Hspa4, Iqank1, Irak2, Irak4, Isg15, Isg20l1, Isg20l2, Isg20l3, Itpa, Itpka, Jmjd4, Kiaa1614,
Kpna5, Kpna6, Kpnb1, Leng8, LOC100359916, LOC120093063, LOC120099304, LOC120102396, LOC120102398, LOC120102505, LOC134478873, LOC134479967, LOC134484128, LOC134485749, LOC134485753, LOC134486093, Lpin2, Ltv1, Magea10, Magea13, Magea4, Magea8, Magea9, Mageb1, Mageb10,
Mageb11, Mageb11l1, Mageb16, Mageb18, Mageb1l1, Mageb3, Mageb4, Mageb5, Mageb5l1, Mageb6, Mageb7, Magec2l1, Maged2, Magee2, Mageh1, Mapk11, Mapk13, Mcmdc2, Mdfic2, Mk1, Mknk1, Mknk2, Mob1a, Mob1al1, Mob3a,
Mob3c, Msh5, Mt4, Ncapg, Ngly1, Nudt11, Nudt4, Nynrin, Optn, Oxr1, Pabpc1l, Pabpc1l2a, Pabpc1l2b, Pabpc2, Pabpc5, Pabpc6, Padi1, Padi2, Padi3, Pafah1b1, Pald1, Pank4, Parp11, Pcif1l1, Pdcd2,
Phf2, Phlda1, Pithd1, Pkib, Pkig, Pla2g4a, Plk2, Plk4, Pmp2, Pnldc1, Pno1, Poldip3, Pp2d1, Ppcs, Ppef1, Ppef2, Ppif, Ppig, Ppm1b, Ppm1f, Ppm1n, Ppp1r11, Ppp2r1b, Ppp2r5b, Ppp2r5e,
Ppp6r2, Prkab2, Prkag2, Prkag3, Prkra, Prmt9, Psmd1, Psmd13, Psmd2, Psmd8, Pspc1, Ptges3, Ptms, Ptp4a2, Ptp4a2l1, Rbbp6, Rbm15b, Rbm26, Rbms2, Rbms3, Rbp1, Rbp2, Rbp7, Rcan2, Rcan3,
Rexo4, Rexo5, Rgccl1, Rhoxl, Rragb, Rreb1, Rrn3, Rtf2, Sbno2, Scgn, Scnm1, Senp18, Senp5, Senp5l1, Sirt3, Slc4a1ap, Spopfm2l1, Spopfm2l2, Srsf4, Ssbp4, Stk33, Stk35, Sumo4, Swt1, Synpo,
Tcerg1l, Tdpoz2l1, Tesk1, Tex19.1, Thap7, Themis3, Tldc2, Tnpo2, Top3a, Traip, Trdmt1, Trib2, Trmt10b, Trmt10c, Trmt9b, Tsr3, Ttbk1, Tubg1, Tubg2, Txndc2, Uba6, Ubbl1, Ube2c, Ube3d, Ube4a,
Ubn2, Usp13, Usp24, Usp28, Usp29, Usp30, Usp34, Usp35, Usp36, Usp40, Usp42, Usp46, Usp9x, Wdr38, Wdr70, Wtip, Xrn1, Ybx1l1, Ybx2, Yod1, Zbed3, Zbtb11, Zc3h11d, Zc3h12b, Zcchc18,
Zfp608, Zfp688, Zfp804b

Genes annotated directly: is active in, IBA | located in, ISS; IEA; ISO (309):
Abraxas1, Actl7a, Actrt1, Adat3, Adi1, Adk, Ankrd54, Anp32a, Apex1, Arpc2, Arvcf, Arx, Ascc3, Atf5, Atxn1, Atxn3, Aurkb, Axin1, Banf1, Batf, Bhlhe40, Brca2, Brd2, Brdt, Cand1,
Cby1, Ccdc174, Ccnd2, Ccnd3, Ccne1, Ccnf, Cdca7, Cdk7, Cdyl, Celf2, Cib1, Cilk1, Clk3, Clu, Cmtr1, Crbn, Creb3l2, Crebl2, Cry1, Cry2, Cryaa, Cryab, Csnk1d, Csnk2a1, Ctbp2,
Cul3, Cux1, Cyren, Dcps, Dcun1d3, Dhx36, Dnajb6, Dnajc8, Dnttip1, Dppa3, Dppa4, Dtwd1, Dusp12, Dusp4, Dxo, Dyrk3, Egln2, Egln3, Egr2, Eif2ak2, Elf3, Elp5, Ets1, Fabp4, Fabp5,
Faf1, Fam220a, Fank1, Fbxo25, Fbxo32, Fem1b, Fgf13, Fgf2, Fhl2, Fignl1, Flcn, Foxc2, Foxg1, Foxj1, Foxp1, Fto, Gmeb1, Gsk3b, H1f0, H1f4, H1f5, H1f7, H1f8, H2bc1, H3c1,
H3c10, Hes1, Hikeshi, Hint1, Hipk1, Hist1h3b, Hlf, Hnrnpc, Hp1bp3, Hspa1a, Hspa1b, Hspb1, Hspb2, Hspb6, Hspb8, Ighmbp2, Ik, Ikbkg, Inpp5e, Ip6k2, Irf1, Jpt2, Jup, Kat6a, Kctd1,
Kdm8, Kif18b, Kifc1, Klf9, Klhl15, Lgals3, Limd1, Limk2, Litaf, LOC134486429, Lrpprc, Mad2l2, Maged1, Mak, Mapk4, Mapk6, Mapk8, Mapk9, Mcidas, Mcm8, Meiob, Meox2, Mettl18, Mettl23, Mid1ip1,
Mnx1, Msh2, Msrb1, Mtor, Myc, Myg1, Nacc1, Nacc2, Ncbp1, Nedd8, Nek7, Neurod2, Nfs1, Ngrn, Nhlrc1, Nkx2-5, Nkx6-1, Nlk, Nlrp1a, Nono, Nova1, Npas4, Nr0b1, Nr0b2, Nr1d1,
Nr1d2, Nr1h3, Nr1h4, Nr1i3, Nsmce1, Nsmce2, Ntaq1, Nudt3, Nudt5, Oaz3, Osr1, Osr2, Pabir1, Pabpc1, Parg, Park7, Patl1, Pclaf, Pcnp, Per3, Pitx1, Pitx3, Piwil4, Pkp2, Plaa,
Plcz1, Plk1, Plk3, Pnrc2, Polb, Poll, Ppargc1b, Ppia, Ppial4d, Ppp1ca, Prkaa2, Prkaca, Prm2, Prmt1, Prmt3, Prrx1, Psip1, Pten, Ptpn2, Pwwp3a, Qtman, Rack1, Rassf2, Rbbp7, Rbm47,
Rbm5, Repin1, Rita1, Rnf168, Rnmt, Rpap2, Rraga, Rsrc1, S100a4, S100b, Sbno1, Scaf4, Serbp1, Setd3, Setd6, Sik1, Sirt2, Smarcad1, Smc1a, Smyd2, Snai2, Snd1, Sox5, Sox6, Sox9,
Spib, Sprtn, Sra1, Srebf1, Stat5b, Sumo1, Syncrip, Taldo1, Tcf21, Tdrd3, Tdrd9, Tesmin, Thra, Tnni3k, Tox4, Tp53inp1, Tp53inp2, Tprkb, Trib3, Trmt10a, Tsc22d1, Tsc22d3, Tshz3, Tsnax, Twist2,
Uba1, Ubd, Ubxn2a, Ufsp2, Usb1, Usp1, Usp10, Usp12, Usp4, Usp48, Usp7, Vhl, Wbp2, Wdr5b, Wrnip1, Xiap, Ybx1, Zbp1, Zbtb16, Zbtb40, Zbtb42, Zc3h12a, Zeb1, Zfp24, Zfp335,
Zfp423, Zfp513, Zfp518a, Zfp523, Zfp57, Zfp574, Zfp830, Zgpat, Zup1

Genes annotated directly: located in, ISS; IEA; ISO (435):
Naf1, Dhcr24, Pfdn2, Lrp1, Trim35, Sh3bp1, Rit2, Mcm9, Cbx7, Ctsg, Tgfb1, Osgep, Irs1, Dnaaf4, Cibar1, Dnajc27, Smad7, Tppp, LOC134484027, Dlst, Ntmt2, Efnb1, Mybbp1a, Mcmbp, Hrob,
Erich6, Jph2, Thrap3, Dgki, Desi1, Uimc1, Igfbp5, Jak2, Babam1, Rexo2, Gk, Vezt, Actn4, Nubp1, Cops3, Dlx1, Ctdspl2, Bud13, Dus1l, Gskip, Noc4l, Bok, Elp2, Rnf112, Nif3l1,
Syf2, Inppl1, Smad4, Sars1, Pold2, Cwc15, Bax, Arpc1b, Ctnnbl1, Tsc22d4, Pou4f1, Ascl1, Crnkl1, Mapkap1, Sult2b1, Ctcf, Capg, Gnaq, Phf20l1, Rbpms2, Sorbs1, Ttc3, Trpm7, Isy1, Il33,
Fam110c, Glyr1, Tslig2, Ptprn, Pcgf6, Diaph1, Alkbh3, Elac2, Rnf34, Hdac10, Tnfaip8l2, Pdgfc, Stk24, Plcb1, Rfpl4a, Slu7, Kansl2, Actr2, Dazap2, Tdp2, Casp6, Snca, Gpr158, Fhit, Usp16,
Faslg, Rgs6, Dusp29, Fh, Rmdn3, Vcpip1, Parl, Arl3, Prkce, Pih1d1, Picalm, Appl2, Nlrp3, Eri1, Tnk2, Ogdh, Kansl3, Skic8, Mbnl2, Trim55, Chtf8, Prag1, F8a1, Wdr77, Pir,
Txndc9, Slc39a11, Pkn1, Ift38, Cnot9, Ppp2r3c, Fbxo45, Rbpms, Macrod1, Ccdc86, Spdya, Wdr5, Aldh7a1, Rhoa, Spin1, Rpl23a, Ikbkb, Arl2, Aunip, Rbmxl1, Ilk, Plscr1, Abhd14b, Hint3, Src,
Mefv, Armcx3, Gper1, Ager, Gtf2h2, Ier2, Hdac8, Tent5c, Nsrp1, Traf6, Arl4a, Syce1, Igfbp3, Tbpl2, Akt2, Shoc2, Polr2g, Noct, Mcrip1, Kat5, Smad2, Casc3, Bag6, Skap1, Pou4f3,
Ywhae, Hdgfl3, Sav1, Cfap20, Rps3a, Prkcb, Lbr, Bin1, Ecsit, Fam107a, Pcgf1, Thoc6, Ahcy, Shfl, Cpne7, Cdc27, Arpc5, Plrg1, Supv3l1, Plekho1, Mlh1, Clns1a, Bcl10, Nme2, Cdc73,
Zfp438, Prepl, Sphk1, Cfdp1, Uba5, Cygb, Eif4e, Ufl1, Rbm45, Dsp, Adad1, Rnf114, Inpp4a, Dusp18, Spast, Adarb1, Puf60, Ttc5, Brms1, Crcp, Swi5, Agbl5, Lrrc34, Cwc27, P2rx6,
Cstf1, C9orf72, Pdlim4, Hspb7, Gtf2h3, Mdc1, Smad5, Mlip, Ralgds, Zng1a, Gins4, Ralbp1, Olfm2, Mxra8, Nabp1, Alkbh5, Keap1, Ilf3, Il1a, Lyn, Des, Bard1, Myd88, Gstp1, Loxl2,
Ppm1h, Stk3, Cdk5rap3, Trim69, Pola1, Eif4ebp1, Dhrs7b, Tpr, Zfp36l1, Tent2, Hpd, Slc39a9, Wdr26, Dtnb, Mrfap1, Rmp24, Trim11, Elp1, Smc3, Uhrf1, Bex3, Rbm22, Stambp, Prkn, Erbb2,
Firrm, Dynll1, Mcm6, Sde2, Snrnp200, Babam2, Pold1, Pip4k2a, Utp3, Mblac1, Mfap3l, Zwint, Zfp639, Prmt7, Ell3, Otud5, Anapc5, Acbd6, Elp6, Tor1aip1, Cpsf7, Sh3rf2, Dnajc2, Dld, Impdh2,
Eif5a, Notch2, Nxt2, Rock2, Ctps2, Gna13, Nme7, Tonsl, Derpc, Cops4, Plcb3, Ddx1, Sycp1, Dok1, Rad23b, Phb1, Dpy30, Arglu1, Ptpn23, Bap1, Csnk2b, Pou1f1, Atosb, Sf3b4, Usp21,
Snrpb, Rida, Limd2, Pkn2, Rbbp8, Ctnnd2, Chek1, Actb, Hcfc2, Nasp, Recql, Pitpna, Commd3, Stn1, Spryd4, Fkbp5, Nabp2, Sart1, Nol12, Smarcal1, Grwd1, Nme1, Iqsec1, Polr2e, Ccer1,
Esrp1, Dcaf8, Myo1c, C1qbp, Hcfc1, Fgf10, Spn, Camkk2, Edc4, Sqstm1, Grb2, Mettl6, Sh3bgrl3, Hdac6, Tent5b, Tcf3, Mical2, Nedd4, Krt14, Pthlh, Hsp90ab1, Rnf187, Mbnl1, Ube2w, Camkmt,
Clic1, Actr3, Fra10ac1, Strada, Mocs2, Terf2ip, Gpn3, Brcc3, Rab3ip, Polr3c, Hspb3, Plaat1, Hormad1, Pdc, Rplp0, Ran, Map2k7, Trim39, Apc, Ankrd16, Tceal7, Pdcd6, Orc3, Ntmt1, Rwdd3,
Khdc3, Sfr1, Azin1, Cidec, Clstn1, Spdl1, Nfkbia, Psmc5, Plscr3, Pinx1, Ubl4a, Knstrn, Lhpp, Ilf2, Svep1, Nudt21, Cenpw, Snu13, Birc5, Trim28, Ptov1, Nudt1, Ccdc134, Pip5k1a, Esrp2,
Rbmx2, Saxo6, Rac1, Prickle2, Cbs, Tra2b, Rsrp1, Rpusd4, Ccdc117, Pagr1

Genes annotated directly: is active in, IBA | located in, ISO (97):
Ube2e3 Zc3h12d Whr1 Tgs1 Ddx4 LOC120096627 Srarp Cdip1 Pard6a Mx2 Sac3d1 Rangrf Pgbd5 Shld2 Pabpc4 Phf8 Lmo1 Cdkn2b Dnajb8 Arb2a Gprasp2 Senp7 Def6 Jmy Nkapl
Lmo3 Exd2 Pkia Cdk10 Anxa4 Tex15 Atr Tex55 Fau Sertad1 Hspa5 Ccnl1 Ddx10 Eif6 Sfpq Skp1 Dnajc9 LOC120096971 Usp17la2 Phf13 Fxr1 Pfn1 Hnrnpk Arhgef5 Ggnbp2
Usp12l1 Lgals5 Usp26 Aurka Wdr76 Apobec3 Nfe2 Bccip Piwil2 Uba3 Usp17lh Sprn Prickle1 Ppp2r5a Pank1 Mob1b Bag5 Usp38 Ube2n Sik2 Rimbp3 Fam111a Ccnl2 Smarcd1 Mvp
Senp2 Fbxo43 Nudt16 Ddx3x Zpr1 Cdc25a Ankrd42 Rbm11 Usp17l8 Rnaseh1 Ube2v2 Thap1 Usp17la Mtdh Ppp4r2 Cxxc4 Hnrnpr Brd3 Rbm7 Bcl2l15 Ezhip Ogg1

Genes annotated directly: located in, ISO (552):
Senp3, Flt1, Mir155hg, Srbd1, Hspb9, Pomp, Cripto, Atp1a3, Spin4, Prr14, Thap11, Septin2, Pilrb2l1, Cdkn2a, Pitpnc1, Kdm2b, Ywhaz, Scml1, Riox1, Rtraf, Cep290, Mir29b1, Spag8, Mmp3, Zswim1,
Chchd2, Cdadc1, Naca, Ier5, Nup42, Csnk2a2ip, Ccdc85b, Pxk, Cfap74, Tpt1l2, Bcl2, Cwf19l2, Ppp1r1b, Adam19, Lmo4, Adrb2, Fbxo28, Pin4, Txnip, Tacstd2, Zcwpw1, Zmynd15, Dact1, Trmt112, Nsmce3,
Acp3, Ptgs2os, Ndufa13, Dffa, Mfap1a, Ranbp10, Rpl5, Etaa1, S100a1, Rpl6, Ildr2, Synpo2l, Commd6, Asah1, Itgam, Ascc1, Eid2b, Prpf6, Slc5a5, Fbxo34, Cpeb2, Cycs, Trim14, Cep350, Magi1,
Mospd1, Trim52, Rps13, Ino80b, Cdc14a, Ppan, Ethe1, Specc1, Serf1, Spata22, Sap30bp, Mir322, Slfn5, Tex264, Zc4h2, Nek11, Syce2, Bbs7, Dlg1, Kansl1, LOC102555453, Srrm4, Plscr4, Abi2, Rpl22,
Dynlt4, Nutm1, Dlg2, Defb34, Csnk1e, Ovca2, Exosc5, Extl3, Ankrd49, Cep43, Gtpbp3, Itpr3, Kash5, Pex19, Nufip2, Chchd2l2, Lrrc15, Bloc1s2, Cep112, Ube2t, Ube2e1, Lamb1, Iscu, Crygb, Ube2l3,
Gbp4, Lmntd1, Tmem250, Tmem72, Sorbs3, Rps18, Nanos2, Rnf216, Arpc4, Capn3, Tex35, Commd4, Cdc16, Aebp1, Rps6kb1, Strbp, Smox, Spmip9, Ift27, Fmn2, Adat2, Khk, Tubb3, Gpr50, Sapcd2,
Lsm1, Ube2q1, Map2k6, Hnrnph1, Cys1, Ikbke, Arhgdia, Rps6ka2, Kank1, Vps4a, Eif2b5, Nat8f3, Ide, Nucb2, Tubb4a, Spry2, Prss23, Scrib, Qtrt1, Gsdmd, Clic3, Mir322-2, Trappc2, Aplp2, Gsn,
Senp1, Spag16, Sap18, Rps18l1, Crygc, Ruvbl1, Pmaip1, Ctdsp1, Ofd1, Tab2, Srfbp1, Cdc25c, Ccl27, Ube2k, Ttc4, Pif1, Rpl36al1, Prkcz, Txnrd3, Dock10, Ppp3ca, Tcl1a, Bnipl, Mark2, Pak1,
LOC120095270, Zfas1, Ifitm3, Stx3, Spmip5, C11h3orf38, Stap1, Fhl1, Eif1, Pik3r1, Loxl3, Armc12, Dsn1, Kbtbd6, Btbd3, Rps25, Rabgap1l, Dhrs4, Eqtn, Ptpn22, Defb15, Trrap, Gja1, Pcbd2, Kbtbd2,
Eef1d, Cwc22, P3h1, Tjp1, Mad1l1, Tubb6, Lpin1, LOC134485936, Dab2, Ankrd31, Dync1i1, Prpf40a, Fbxl19, Blzf1, Polr1a, Commd8, Katnbl1, Mettl4, Prdx5, Sepsecs, Dph1, Septin7, Sprr2f, Chchd3, Slfn9,
Sprr2d, Rnf111, Usp18, Prkx, Atp1b4, Klk1, Add1, Fam193a, Nme8, Slc52a3, Aqr, Cdca4, Mir9-3, Gnas, Tasl, Usp27x, Akr1c3, Urm1, Ankra2, Bend3, Gbp2, Cops9, Eef1e1, Smtnl1, Wwc1,
Vegfa, Mbd1, Tmpo, Ap5z1, Triobp, Septin4, Naa38, Ro60, Mapt, Crym, Trib1, Eeig1, Lin28a, Ttbk2, Fktn, Ubl5, Agap3, Strn3, Net1, Mylk2, Zmym2, Mro, Tpt1l3, Gzma, Srp14,
Wdr72, Tent4b, Rmp64, Dyrk4, Dtx3, Cimap3, LOC134486336, Hyls1, Epop, Rpl4, Wdr18, Fbl, Primpol, Mir214, Ttf1, Fam124b, Mlf2, Niban2, Ctdnep1, Palld, Has3, Nucleolin, Septin12, Ankrd33, Dtwd2,
Pilral1, Ccs, Pimreg, Smcr8, Cmah, Ssuh2, Higd1a, Trim23, Cmtm2a, Upf2, Rusc1, Tmsb4x, Mir9-1, Lmo7, Zc3h11a, Tut4, Pmch, Stx1b, Vps4b, Grm1, Prkrip1, Tnni2, Mir9-2, Polr1b, Rfx4,
Commd1, Slc11a2, Syk, Spg11, Rad51ap1, Spop, Mir29b-3, Dll1, Tacc1, Pip, Mmp12, Snx6, Ttll12, Uchl5, Slfn4, Tacc2, Elp3, Msl1, Gid8, Tmem8b, Palb2, Rnf115, Mcl1, Spred1, Plin2,
Nek2, Prdx1, Nupr2, Mir206, Pisd, Dnttip2, Mir29b2, Pcid2, Sfrp4, Katna1, Pierce1, Peli1, Plekha1, Txnrd1, Ring1, Mvb12b, Auts2, Ppm1m, Dysf, Hamp, Pasd1, Commd9, Commd10, Drd1, Rrm1,
Tuba1c, Morn2, Bag4, Rps27l, Cactin, Trak1, Cyfip2, Spata33, Rps6, Prr12, Nanos3, Lmnb2, Zcchc9, Tbata, Ghr, Bri3, Ccny, Nsl1, Steep1, Gnb5, Uba7, Arpc3, Ildr1, Eif4g1, Mcc,
Akap17a, Erh, Arih1, Gemin8, Fam110a, Cacna1a, Drg2, Mgrn1, Rnf113a1, Lyrm4, Krr1, Ankrd7, Tsc2, Pgbdf, Rhoc, Qrich2, Pbk, Rpl10, Ciita, Ptpre, Alox5ap, Ttll5, Chmp4b, Smpx, Mtus2,
Cd74, Akna, Cdan1, Vrtn, Chchd1, Pfkm, Rpl36a, Pld4, Acin1, Mrnip, Rps27, Srp54a, Snx10, Dlc1, Tpt1, Mepce, Rps6ka3, Usp22, Lmnb1, Mphosph6, Ctsl, Bcl3, Ano7, Iffo1, Tyk2,
Coil, Styx, Eif4ebp2, Ryk, Chchd2l3, Meaf6, Ubxn6, Ice1, Nvl, Prep, Sphk2, Emd, Luzp4, Ncoa4, Vgll4, Glrx, Hypk, Prr19, Dst, Rmnd5a, Rpl10l, Dlgap5, Rnf25, Mir208b, Aimp1,
Ddx11, C2cd4a, Ndufaf6, Mettl8, Cln3, Rps7, Resf1, Msra, Dkc1, Umps, Tubb4b, Zbtb7c, Dppa3l2, Lmna, Peg10, Pxt1, Nub1, Nphp4, Parva, Serpinb3, Nlrp5, S100a13, Dnajb2, Mdfi, Exosc7,
Eif4ebp3, Pimregl1, Isoc2a, Als2, Serpinb9, Fgd2, Crygd, Cdc14b, Ocrl, Rgs7, Dppa3l4, Acad9, Sfn, Mkrn3, Polr2k, Alox15b, Ndrg2, Nav3, Dip2b, Fam98b, Arl4d, Ntan1, Rpl12, Imp3, Prmt2ip,
Numb, Nudt6

Genes annotated directly: is active in, ISS; IBA; ISO | located in, ISS; IEA; ISO (5):
- Cdk11b (cyclin-dependent kinase 11B)
- Usp11 (ubiquitin specific peptidase 11)
- Mphosph8 (M-phase phosphoprotein 8)
- Ints11 (integrator complex subunit 11)
- Padi4 (peptidyl arginine deiminase 4)

Genes annotated directly: located in, ISS; ISO (23):
- Adra1a (adrenoceptor alpha 1A)
- Adra1b (adrenoceptor alpha 1B)
- Aif1 (allograft inflammatory factor 1)
- Angel1 (angel homolog 1)
- Aqp1 (aquaporin 1)
- Cirbp (cold inducible RNA binding protein)
- Cnbp (CCHC-type zinc finger, nucleic acid binding protein)
- Crhbp (corticotropin releasing hormone binding protein)
- Dctpp1 (dCTP pyrophosphatase 1)
- Eef1a1 (eukaryotic translation elongation factor 1 alpha 1)
- Gdf15 (growth differentiation factor 15)
- Gtpbp4 (GTP binding protein 4)
- Lyar (Ly1 antibody reactive)
- Magi2 (membrane associated guanylate kinase, WW and PDZ domain containing 2)
- Myh9 (myosin, heavy chain 9)
- Pde4dip (phosphodiesterase 4D interacting protein)
- Pik3r2 (phosphoinositide-3-kinase regulatory subunit 2)
- Ppid (peptidylprolyl isomerase D)
- Ptgis (prostaglandin I2 synthase)
- Ptpn11 (protein tyrosine phosphatase, non-receptor type 11)
- Siral1 (SIR2 antiphage like 1)
- Tgfbr1 (transforming growth factor, beta receptor 1)
- Trim32 (tripartite motif-containing 32)

Genes annotated directly: located in, IEA; ISS; ISO (30):
Brca1, Bud31, Crebbp, Eloa, Gadd45gip1, Hexim1, Hmgn5, Hmgn5b, Htt, Larp7, Mdm4, Mre11, Nbn, Orc4, Otx2, Polr2f, Pou2f3, Pou3f1, Ppp1r10, Rad50, Ralgapa1, Rb1, Rpa2, Setmar, Snupn,
Ssrp1, Tipin, Tnp1, Wbp4, Zw10

Genes annotated directly: is active in, IEA; ISO (11):
- Fbxo24 (F-box protein 24)
- Ints15 (integrator complex subunit 15)
- Endod1 (endonuclease domain containing 1)
- Fbxo44 (F-box protein 44)
- Spindoc (spindlin interactor and repressor of chromatin binding)
- Smurf1 (SMAD specific E3 ubiquitin protein ligase 1)
- Elane (elastase, neutrophil expressed)
- Fbxo42 (F-box protein 42)
- Ddx56 (DEAD-box helicase 56)
- Usp47 (ubiquitin specific peptidase 47)
- Ncaph (non-SMC condensin I complex, subunit H)

Genes annotated directly: is active in, IBA | located in, ISS; IEA (14):
Aen, Phf7, Cnot6, Ccna1, Brf2, Gprasp3, Ufm1, Fosl1, Trmt61a, Nupr1, Rbm24, Prkacb, Zfp692, Zfp174

Genes annotated directly: is active in, ISO | located in, ISS; IEA; ISO (19):
- Aifm1 (apoptosis inducing factor, mitochondria associated 1)
- Ddx39a (DExD-box helicase 39A)
- Dhfr (dihydrofolate reductase)
- E2f1 (E2F transcription factor 1)
- Fbxo11 (F-box protein 11)
- Ints12 (integrator complex subunit 12)
- Kat8 (lysine acetyltransferase 8)
- Nr5a2 (nuclear receptor subfamily 5, group A, member 2)
- Pkm (pyruvate kinase M1/2)
- Pura (purine rich element binding protein A)
- Pyroxd1 (pyridine nucleotide-disulphide oxidoreductase domain 1)
- Ripk3 (receptor-interacting serine-threonine kinase 3)
- Rrm2 (ribonucleotide reductase regulatory subunit M2)
- Smad1 (SMAD family member 1)
- Tfe3 (transcription factor binding to IGHM enhancer 3)
- Trim26 (tripartite motif-containing 26)
- Tyms (thymidylate synthetase)
- Uxt (ubiquitously-expressed, prefoldin-like chaperone)
- Yap1 (Yes1 associated transcriptional regulator)

Genes annotated directly: is active in, IBA; ISO | located in, ISS; IEA; ISO (28):
Psmb7, Psma6, Rtcb, Ccnd1, Pus1, Prpf4b, Nfkb1, Psmb3, Trub1, Cul5, Ubr5, Top2a, Ppargc1a, Zhx2, Qki, Gtf2b, Psma7, Psmb5, Psmb4, Mitf, Srebf2, Psma3, Iws1, Macroh2a1, Psma5,
Psmb1, Psmb6, Creb3l1

Genes annotated directly: is active in, IBA; IEA; ISO | located in, ISS; IEA; ISO (5):
- Psma4 (proteasome 20S subunit alpha 4)
- Psmb2 (proteasome 20S subunit beta 2)
- Snip1 (Smad nuclear interacting protein 1)
- Nfkbil1 (NFKB inhibitor like 1)
- Psma1 (proteasome 20S subunit alpha 1)

Genes annotated directly: is active in, IEA; ISO | located in, IEA; ISO (12):
- Rnf7 (ring finger protein 7)
- Nelfb (negative elongation factor complex member B)
- Smarca1 (SNF2 related chromatin remodeling ATPase 1)
- Taf7 (TATA-box binding protein associated factor 7)
- Tead1 (TEA domain transcription factor 1)
- Polr3g (RNA polymerase III subunit G)
- Nelfa (negative elongation factor complex member A)
- Ambra1 (autophagy and beclin 1 regulator 1)
- Nelfe (negative elongation factor complex member E)
- Nelfcd (negative elongation factor complex member C/D)
- L3mbtl3 (L3MBTL histone methyl-lysine binding protein 3)
- Aim2 (absent in melanoma 2)

Genes annotated directly: is active in, ISO | located in, IEA; ISO (59):
Acss2, Casp3, Casp7, Ccnt1, Cdk11bl1, Ctps1, Dhx33, Ercc1, Ercc8, Ezh2, Fbxo7, Foxk2, Foxp3, Gabpa, Ints10, Ints13, Ints2, Ints3, Ints4, Ints5, Ints6, Ints7, Ints9, Kat2b, Klf4,
Lef1, Lig4, Mcrip2, Mettl14, Mlx, Nmi, Nmnat1, Otud3, Papss1, Pou5f1, Ppard, Prdm1, Qrich1, Rpsa, Sart3, Shmt1, Sirt6, Smad6, Srcap, Srsf1, Stat2, Supt4h1, Suv39h2, Taf10, Taf12,
Taf5, Taf6, Tbp, Tfeb, Thumpd2, Trerf1, Usp44, Xpo4, Xrcc4

Genes annotated directly: is active in, IBA; ISO | located in, IEA; ISO (32):
Atf2 Brat1 Cdk9 Cdkn1b Cgas Cul4b Ercc6 Fam170a Foxp2 Gli1 Gli2 Gli3 Hesx1 Irf3 Morc1 Ncaph2 Nfatc2 Nfkbiz Pax7 Pbxip1 Ppara Ptbp1 Pus7 Samd1 Smarca5
Smc6 Stat1 Stat4 Stat5a Stat6 Suv39h1 Zranb1

Genes annotated directly: is active in, IBA; IEA; ISO | located in, IEA; ISO (9):
Akap8, Aplf, Arid3c, Elk3, Helq, Ipo4, Mafb, Nr6a1, Zfp91

Genes annotated directly: is active in, IBA | located in, IEA; ISS; ISO (37):
Adrm1, Arnt, Bkgd, Cited2, Crtc1, Crtc2, Dusp1, Eid3, Epas1, Esr2, Esrra, Esrrb, Hmga2, Hmgb2, Hmgb2l1, Hmgb2l2, Kat7, Nap1l1, Nap1l3, Nap1l4, Ncoa2, Nr4a1, Nr4a2, Prdm9, Ptbp2,
Rnf8, Rorb, Rtel1, Rxrg, Sfmbt1, Smn1, Tbx18, Tbx3, Tbx5, Tdp1, Ublcp1, Xrcc1

Genes annotated directly: located in, ISO | part of, IEA (4):
- Folr1 (folate receptor alpha)
- Nbea (neurobeachin)
- Rgs4 (regulator of G-protein signaling 4)
- Syne2 (spectrin repeat containing nuclear envelope protein 2)

Genes annotated directly: is active in, IBA; ISO | located in, ISO (5):
- Ppp2r1a (protein phosphatase 2 scaffold subunit A alpha)
- Sirt7 (sirtuin 7)
- Fbxw7 (F-box and WD repeat domain containing 7)
- Fabp1 (fatty acid binding protein 1)
- Hsph1 (heat shock protein family H (Hsp110) member 1)

Genes annotated directly: is active in, ISO | located in, ISO (8):
Ang Pcbp2 Pphln1 Smc5 Pramex1 Papss2 Shmt2 Msl2

Genes annotated directly: is active in, ISO (16):
- Npr2 (natriuretic peptide receptor 2)
- Dnlz (DNL-type zinc finger)
- Higd2a (HIG1 hypoxia inducible domain family, member 2A)
- Nqo1 (NAD(P)H quinone dehydrogenase 1)
- Dapl1 (death associated protein-like 1)
- Saxo2 (stabilizer of axonemal microtubules 2)
- Pvt1 (Pvt1 oncogene)
- Traf3ip2 (Traf3 interacting protein 2)
- Trim15 (tripartite motif containing 15)
- Zbtb8os (zinc finger and BTB domain containing 8 opposite strand)
- Letmd1 (LETM1 domain containing 1)
- Cul4a (cullin 4A)
- Fsip1 (fibrous sheath interacting protein 1)
- Scg5 (secretogranin V)
- Mat2a (methionine adenosyltransferase 2A)
- Blvra (biliverdin reductase A)

Genes annotated directly: is active in, ISS; ISO | located in, ISS; IEA (5):
Adarb2, Rnh1, Tssc4, Wnk1, Yars1

Genes annotated directly: is active in, IBA | located in, ISS; ISO (11):
N4bp2l2 Pde2a Cst11 Basp1 Hspa8 Cpeb1 Btg1 Marchf7 Recql5 Rgn Jmjd8

Genes annotated directly: is active in, IEA; ISO | located in, IEA (7):
Elof1, Mpo, Polq, Rbm33, Strap, Tnrc18, Zfp800

Genes annotated directly: is active in, IBA; ISO | located in, IEA (7):
- Usf3 (upstream transcription factor family member 3)
- Nfix (nuclear factor I X)
- Dmbx1 (diencephalon/mesencephalon homeobox 1)
- Rbx1 (ring-box 1)
- Zfp764l1 (zinc finger protein 764 like 1)
- Nobox (NOBOX oogenesis homeobox)
- Lrrfip1 (LRR binding FLII interacting protein 1)

Genes annotated directly: is active in, IBA; IEA; ISO | located in, IEA (5):
- Myf5 (myogenic factor 5)
- Foxi3 (forkhead box I3)
- Cbfa2t3 (CBFA2/RUNX1 partner transcriptional co-repressor 3)
- Zfp652 (zinc finger protein 652)
- Rax (retina and anterior neural fold homeobox)

Genes annotated directly: is active in, ISO | located in, IEA (9):
- Spsb3 (splA/ryanodine receptor domain and SOCS box containing 3)
- Prdm10 (PR/SET domain 10)
- Ints8 (integrator complex subunit 8)
- Macc1 (MET transcriptional regulator MACC1)
- Ahdc1 (AT hook, DNA binding motif, containing 1)
- Trnt1 (tRNA nucleotidyl transferase 1)
- Tasor2 (transcription activation suppressor family member 2)
- Ncapg2 (non-SMC condensin II complex, subunit G2)
- Pcf11 (PCF11 cleavage and polyadenylation factor subunit)

Genes annotated directly: located in, ISS (4):
- Cxadr (CXADR cell adhesion molecule)
- Eef2 (eukaryotic translation elongation factor 2)
- Mup4l1 (major urinary protein 4 like 1)
- Tenm2 (teneurin transmembrane protein 2)

Genes annotated directly: is active in, IBA; ISO | located in, IEA; ISS; ISO (6):
Ddb1, Gata4, Hmga1, Pparg, Smarca4, Vdr

Shown not to apply (44):
- Blzf1 : located in, ISO
- Dctpp1 : located in, ISO
- Eif2s2 (eukaryotic translation initiation factor 2 subunit beta): located in, ISO
- Eef1a1 : located in, ISO
- Fbxw2 (F-box and WD repeat domain containing 2): located in, ISO
- Eef1a2 (eukaryotic translation elongation factor 1 alpha 2): located in, ISO
- Nlrp12 (NLR family, pyrin domain containing 12): located in, ISO
- Coro1a (coronin 1A): located in, ISO
- Prmt8 (protein arginine methyltransferase 8): located in, ISO
- Eif2b5 : located in, ISO
- Tsc2 : located in, ISO
- Eef2 : located in, ISO
- Fbxw7 : located in, ISO
- Ncdn (neurochondrin): located in, IDA PMID:10521593
- Eef1b2 (eukaryotic translation elongation factor 1 beta 2): located in, ISO
- Pif1 : located in, ISO
- Eef1d : located in, ISO
- Pik3ap1 (phosphoinositide-3-kinase adaptor protein 1): located in, ISO
- Cd274 (CD274 molecule)
- Serpinb6a (serpin family B member 6A): located in, ISO
- Aifm3 (AIF family member 3): located in, ISO
- Syngr2 (synaptogyrin 2): located in, IDA PMID:9446595
- Ide : located in, ISO
- Mettl8 : is active in, ISO
- Etf1 (eukaryotic translation termination factor 1): located in, ISO
- Giot1 : located in, ISO
- Vstm2a (V-set and transmembrane domain containing 2A): located in, ISO
- Dnajb2 : located in, ISO
- Dgkb (diacylglycerol kinase, beta): located in, ISO
- Eif3g (eukaryotic translation initiation factor 3, subunit G): located in, ISO
- Eif5 (eukaryotic translation initiation factor 5): located in, ISO
- Alox15b : located in, ISO
- Eif4a1 (eukaryotic translation initiation factor 4A1)
- Crip3 (cysteine-rich protein 3): located in, ISO
- Cacna1c (calcium voltage-gated channel subunit alpha1 C): located in, IDA PMID:15140941
- Niban2 : located in, ISS; ISO
- Cnbp : located in, ISS; ISO
- Cplx3 (complexin 3): located in, ISO
- Nherf1 (NHERF family PDZ scaffold protein 1): located in, ISO
- Cdv3 (carnitine deficiency-associated gene expressed in ventricle 3): located in, ISO
- Eif5b (eukaryotic translation initiation factor 5B): located in, ISO
- Eif2s3 (eukaryotic translation initiation factor 2 subunit gamma): located in, ISO
- Tmem192 (transmembrane protein 192): located in, ISO
- Rdh10 (retinol dehydrogenase 10): located in, ISO

Complexes and other annotated entities (3):
- bZIP transcription factor complex, Cebpa-Ddit3: located in, IDA PMID:8657121; NAS PMID:8657121
- bZIP transcription factor complex, Cebpb-Ddit3: located in, NAS PMID:8657121
- PCNA homotrimer: located in, IDA PMID:8837726
